Organism: Homo sapiens
Source: miEAA, miRPathDB GO Biological process mature

microRNAs (12):
- hsa-miR-124-3p
- hsa-miR-126-3p
- hsa-miR-145-5p
- hsa-miR-182-5p
- hsa-miR-183-5p
- hsa-miR-199a-5p
- hsa-miR-29a-3p
- hsa-miR-324-5p
- hsa-miR-331-3p
- hsa-miR-744-5p
- hsa-miR-942-5p
- hsa-miR-96-5p

microRNA set: negative regulation of Wnt signaling pathway
